Disease: primary ciliary dyskinesia 13
Species: Rattus norvegicus
Database: Rat Genome Database disease ontology annotations
Description: A primary ciliary dyskinesia that is characterized by inner and outer dynein arm defect, immotile cilia, and variable occurence of laterality defects and has material basis in homozygous or compound heterozygous mutation in the LRRC50 gene on chromosome 16q23-q24.
Identifier: DOID:0110618
Synonyms: CILD13; DNAAF1-related condition; DNAAF1-RELATED DISORDERS; primary ciliary dyskinesia 13, with or without situs inversus
Parent terms: is a primary ciliary dyskinesia
Evidence codes: ISO sequence orthology

Genes annotated directly (1):
- Dnaaf1 (dynein, axonemal, assembly factor 1): ISO from CTD; ISO from OMIM; ISO from ClinVar PMID:16199547
